Disease: Noonan syndrome with multiple lentigines 1
Species: Drosophila melanogaster
Database: Alliance of Genome Resources disease annotations
Description: A Noonan syndrome with multiple lentigines that has material basis in heterozygous mutation in the PTPN11 gene on chromosome 12q24.
Identifier: DOID:0080548
Synonyms: LEOPARD syndrome 1; LPRD1
Parent terms: is a Noonan syndrome with multiple lentigines
Evidence codes: IEA electronic annotation

Associated genes (1):
- csw (corkscrew): implicated via orthology, IEA based on PTPN11 (Hsa)
